Gene set: Carcinoma, Transitional Cell
Species: Homo sapiens
Database: Enrichr library DisGeNET
Set type: genes associated with a disease
Resource: https://www.disgenet.org

Genes (398):
ABCB1, ABCC1, ABO, ADAM9, AHR, AKT1, ALK, ALKBH1, ALKBH2, ALKBH3, AMBP, ANGPTL4, ANXA1, ANXA2, APAF1, APOA1, AR, ARID1A, ATR, AURKA, B3GNT2, BAX, BCL2, BCL2L1, BCL2L14,
BCL6, BDNF, BGN, BOK, BRCA1, BRINP1, BSG, CASP3, CASP4, CASP8, CAV1, CBX7, CCAR2, CCL20, CCNA2, CCND1, CCND2, CCNE1, CD200, CD274, CD34, CD3E, CD40, CD40LG, CD44,
CD82, CD9, CD99, CDC20, CDC42EP3, CDH1, CDK2, CDKN1A, CDKN1B, CDKN2A, CDKN2B, CEBPA, CEBPD, CEP55, CHD6, CIB1, CIP2A, CISH, CLDN5, COL11A2, COL13A1, COL4A1, CREBBP, CRLF3, CSAG2,
CSAG3, CSF2, CSF3, CTAG1A, CTAG1B, CTNNA3, CUL1, CXCL2, CXCL8, CYBB, CYP1B1, CYP2A13, CYP2E1, DAB2, DAB2IP, DAPK1, DCC, DCN, DDIT3, DECR1, DHCR24, DLL1, DNMT1, DNMT3A, DNMT3B,
DOC2A, DUSP1, E2F1, E2F3, EFNA1, EGF, EGFR, EIF3A, EIF4E, EIF5A2, ELAVL3, EMP2, ENG, EP300, EPHA2, ERBB2, ERBB3, ERBB4, ERCC1, ERCC2, ESPL1, ESR1, ESR2, EZH2, FABP2,
FABP4, FAS, FASLG, FBLN5, FCGR2A, FCGR2B, FCGR2C, FGF2, FGF7, FGFR1, FGFR2, FGFR3, FHIT, FN1, FOXM1, GAB1, GABPA, GATA3, GATA6, GGH, GGN, GLI2, GNAS, GPR87, GPX1,
GRIK2, GRN, GSN, GSTA1, GSTK1, GSTM1, GSTM2, GSTO1, GSTO2, GSTP1, GSTT1, GZMB, HAS3, HDAC1, HDAC2, HDAC8, HDAC9, HERPUD1, HIF1A, HLA-DMA, HLA-G, HMGB1, HOTAIR, HPGDS, HRAS,
HRH2, HSPA1A, HSPA1B, HSPA2, HSPA5, HTC2, IBSP, IFNA2, IFNB1, IFNL2, IGF1, IGF2, IGFBP3, IGFBP5, IGFBP7, IGHV1-12, IL1B, IL4, IL6, INHBA, IRF9, ITGA5, KAT2A, KAT2B, KCNK17,
KCNN3, KDM6A, KDR, KISS1, KISS1R, KLK3, KMT2A, KMT2C, KPNA2, KRAS, KRT19, KRT20, LASP1, LAT, LGALS1, LGALS3, LGALS4, LIAT1, LIG4, LMLN, LMNA, LOC110806263, LRPAP1, LTB4R, LTB4R2,
LUM, LZTS1, MAD2L1, MAGEA1, MAGEA3, MAGEA4, MAGED4, MAGED4B, MAP1LC3B, MAP1S, MAP2K7, MARCKSL1, MCM2, MDM2, MET, MIB1, MIR100, MIR10A, MIR145, MIR205, MIR21, MIR210, MKI67, MLH1, MLRL,
MMD, MMP1, MMP13, MMP14, MMP2, MMP7, MMP9, MRC1, MRPL28, MSH2, MSH6, MSI1, MSLN, MSMB, MST1, MT-CO2, MTOR, MTR, MUC1, MXI1, MYC, NCOR1, NDN, NEU1, NEURL1,
NFE2L2, NFKB1, NID2, NME1, NME5, NOTCH1, NR3C1, NRAS, NUMA1, NXT1, OGG1, PABPC1, PARP1, PCNA, PDCD1, PDGFRB, PIK3CA, PIK3CB, PIK3CD, PIK3CG, PIK3R1, PIKFYVE, PINX1, PLA2G4A, PLAU,
PLAUR, PLG, PNO1, POU5F1, PPARA, PPL, PRAME, PRRC2C, PSCA, PTBP1, PTCH1, PTEN, PTGES, PTGS2, PTK2B, PTOV1, PTP4A3, RAF1, RASSF1, RBMS3, RBX1, RECK, RIT1, RNF2, RPS6KB1,
RRM2, RSF1, S100A1, S100A4, S100B, SAI1, SDC1, SET, SFXN1, SGSM3, SH3BGRL3, SH3GL2, SHH, SLC12A9, SLC22A3, SLC7A5, SLCO6A1, SLITRK6, SMAD3, SNAP25, SRRM2, ST13, STAG2, STMN1, SUB1,
SULT1A1, TACC3, TBC1D9, TERC, TERT, TET2, TGFA, TGFB1, TGFB2, TGFBI, TGM2, THBS1, TIMM8A, TMEM67, TMOD1, TMOD2, TMOD3, TMPRSS13, TMSB4X, TNF, TNFRSF12A, TNFSF10, TNKS, TP53, TP63,
TRPM8, TRPV2, TSC1, TSC2, TUG1, UBE2M, UCA1, UGT2B7, UPK1A, UPK1B, UPK2, UPK3A, UPP2, VDR, VEGFA, WLS, WNT5A, WWOX, XPC, XPO5, XRCC1, ZNF165, ZNF671
